Organism: Homo sapiens
Source: Enrichr library Transcription Factor PPIs
Set type: proteins that physically interact with the named protein or belong to its complex

Genes (114):
- CUL3 (cullin 3)
- NONO (non-POU domain containing octamer binding)
- ING1 (inhibitor of growth family member 1)
- SMARCE1 (SWI/SNF related BAF chromatin remodeling complex subunit E1)
- ACTL6A (actin like 6A)
- AR (androgen receptor)
- SMARCA5 (SNF2 related chromatin remodeling ATPase 5)
- ARID1A (AT-rich interaction domain 1A)
- HSP90B1 (heat shock protein 90 beta family member 1)
- TP53 (tumor protein p53)
- MAPK14 (mitogen-activated protein kinase 14)
- ARID1B (AT-rich interaction domain 1B)
- CEBPB (CCAAT enhancer binding protein beta)
- GRB2 (growth factor receptor bound protein 2)
- EYA1 (EYA transcriptional coactivator and phosphatase 1)
- ING2 (inhibitor of growth family member 2)
- SMARCD2 (SWI/SNF related BAF chromatin remodeling complex subunit D2)
- DPF2 (double PHD fingers 2)
- TRIM28 (tripartite motif containing 28)
- NR4A1 (nuclear receptor subfamily 4 group A member 1)
- MCPH1 (microcephalin 1)
- SIN3A (SIN3 transcription regulator family member A)
- DPF3 (double PHD fingers 3)
- RUNX1 (RUNX family transcription factor 1)
- HNRNPC (heterogeneous nuclear ribonucleoprotein C)
- RPS6KA3 (ribosomal protein S6 kinase A3)
- SUMO2 (small ubiquitin like modifier 2)
- SIRT7 (sirtuin 7)
- SOX2 (SRY-box transcription factor 2)
- HDAC2 (histone deacetylase 2)
- BAZ1B (bromodomain adjacent to zinc finger domain 1B)
- ITCH (itchy E3 ubiquitin protein ligase)
- TFCP2L1 (transcription factor CP2 like 1)
- TAF10 (TATA-box binding protein associated factor 10)
- SP1 (Sp1 transcription factor)
- CAND1 (cullin associated and neddylation dissociated 1)
- PRMT5 (protein arginine methyltransferase 5)
- SMARCA2 (SWI/SNF related BAF chromatin remodeling complex subunit ATPase 2)
- BCL7C (BAF chromatin remodeling complex subunit BCL7C)
- GSK3B (glycogen synthase kinase 3 beta)
- TOP2B (DNA topoisomerase II beta)
- SALL4 (spalt like transcription factor 4)
- CREBBP (CREB binding lysine acetyltransferase)
- ADD1 (adducin 1)
- ALL1 (Leukemia, acute lymphocytic, susceptibility to, 1)
- CCNE1 (cyclin E1)
- CARM1 (coactivator associated arginine methyltransferase 1)
- SMARCA1 (SNF2 related chromatin remodeling ATPase 1)
- ZFP42 (ZFP42 zinc finger protein)
- NOTCH1 (notch receptor 1)
- DPF1 (double PHD fingers 1)
- SMARCA4 (SWI/SNF related BAF chromatin remodeling complex subunit ATPase 4)
- SRC (SRC proto-oncogene, non-receptor tyrosine kinase)
- HDAC1 (histone deacetylase 1)
- PTPN11 (protein tyrosine phosphatase non-receptor type 11)
- SIRT3 (sirtuin 3)
- SRRM2 (serine/arginine repetitive matrix 2)
- NR3C1 (nuclear receptor subfamily 3 group C member 1)
- CDK1 (cyclin dependent kinase 1)
- EPAS1 (endothelial PAS domain protein 1)
- IKBKE (inhibitor of nuclear factor kappa B kinase subunit epsilon)
- SMARCC2 (SWI/SNF related BAF chromatin remodeling complex subunit C2)
- SMAD3 (SMAD family member 3)
- ARF6 (ARF GTPase 6)
- SMAD2 (SMAD family member 2)
- TAT (tyrosine aminotransferase)
- TAF6 (TATA-box binding protein associated factor 6)
- POU5F1 (POU class 5 homeobox 1)
- CDK2 (cyclin dependent kinase 2)
- DLG4 (discs large MAGUK scaffold protein 4)
- PHF10 (PHD finger protein 10)
- PBRM1 (polybromo 1)
- UBC (ubiquitin C)
- STAT2 (signal transducer and activator of transcription 2)
- VHL (von Hippel-Lindau tumor suppressor)
- BRD7 (bromodomain containing 7)
- GATA1 (GATA binding protein 1)
- KLF1 (KLF transcription factor 1)
- CHD7 (chromodomain helicase DNA binding protein 7)
- FOXP3 (forkhead box P3)
- ESRRB (estrogen related receptor beta)
- SIX1 (SIX homeobox 1)
- SMARCD1 (SWI/SNF related BAF chromatin remodeling complex subunit D1)
- BCL7B (BAF chromatin remodeling complex subunit BCL7B)
- EMD (emerin)
- CDK8 (cyclin dependent kinase 8)
- PCLAF (PCNA clamp associated factor)
- NACC1 (nucleus accumbens associated 1)
- IKBKB (inhibitor of nuclear factor kappa B kinase subunit beta)
- KDM6B (lysine demethylase 6B)
- RBBP5 (RB binding protein 5, histone lysine methyltransferase complex subunit)
- BRCA1 (BRCA1 DNA repair associated)
- SMARCAD1 (SNF2 related chromatin remodeling ATPase with DExD box 1)
- SMARCB1 (SWI/SNF related BAF chromatin remodeling complex subunit B1)
- SMARCD3 (SWI/SNF related BAF chromatin remodeling complex subunit D3)
- AKT1 (AKT serine/threonine kinase 1)
- KDM1A (lysine demethylase 1A)
- WWOX (WW domain containing oxidoreductase)
- NEDD4 (NEDD4 E3 ubiquitin protein ligase)
- FANCA (FA complementation group A)
- VCP (valosin containing protein)
- NSD3 (nuclear receptor binding SET domain protein 3)
- SIRT5 (sirtuin 5)
- POLR2A (RNA polymerase II subunit A)
- STK11 (serine/threonine kinase 11)
- ELAVL1 (ELAV like RNA binding protein 1)
- GABARAPL2 (GABA type A receptor associated protein like 2)
- NR0B2 (nuclear receptor subfamily 0 group B member 2)
- WWP2 (WW domain containing E3 ubiquitin protein ligase 2)
- RELB (RELB proto-oncogene, NF-kB subunit)
- NCOR1 (nuclear receptor corepressor 1)
- ARID2 (AT-rich interaction domain 2)
- IKZF1 (IKAROS family zinc finger 1)
- CHD4 (chromodomain helicase DNA binding protein 4)

Gene list: SMARCC1
